# positive regulation of leukocyte cell-cell adhesion

Organism: Mus musculus
Source: miEAA, miRPathDB GO Biological process mature

microRNAs (6):
mmu-miR-509-5p, mmu-miR-148a-3p, mmu-miR-152-3p, mmu-miR-148b-3p, mmu-miR-378a-3p, mmu-miR-1960
